Relations of Homo sapiens LRFN1 in curated interaction databases, through Pathway Commons

LRFN1 interacts with AFDN (IntAct/BioGRID) [PMID 27173435]; AGAP1 (IntAct/BioGRID) [PMID 27173435]; ANKRD34A (IntAct/BioGRID) [PMID 27173435]; B4GAT1 (BioGRID) [PMID 33961781]; BRICD5 (BioGRID) [PMID 33961781]; CA10 (BioGRID) [PMID 33961781]; CAMSAP2 (IntAct/BioGRID) [PMID 27173435]; CBY1 (IntAct/BioGRID) [PMID 27173435]; CCL14 (IntAct/BioGRID) [PMID 28514442, 33961781]; CD3E (BioGRID) [PMID 33961781]; CD70 (BioGRID) [PMID 33961781]; CDC25B (IntAct/BioGRID) [PMID 27173435]; CDC25C (IntAct/BioGRID) [PMID 27173435]; CDCP1 (IntAct/BioGRID) [PMID 28514442, 33961781]; CDH5 (IntAct/BioGRID) [PMID 28514442, 33961781]; CDK16 (IntAct/BioGRID) [PMID 27173435]; CEACAM21 (BioGRID) [PMID 33961781]; CFTR (IntAct) [PMID 36012204]; CGN (IntAct/BioGRID) [PMID 27173435]; CHEK1 (IntAct/BioGRID) [PMID 27173435]; CLEC4A (BioGRID) [PMID 33961781]; CLRN2 (BioGRID) [PMID 33961781]; CRTC2 (IntAct/BioGRID) [PMID 27173435]; DCLK1 (IntAct/BioGRID) [PMID 27173435]; DENND1A (IntAct/BioGRID) [PMID 27173435].
LRFN1 interacts with DENND4A (IntAct/BioGRID) [PMID 27173435]; DENND4C (IntAct/BioGRID) [PMID 27173435]; DEPDC1B (IntAct/BioGRID) [PMID 27173435]; DLG4 (HPRD) [PMID 16828986]; EDC3 (IntAct/BioGRID) [PMID 27173435]; EIF4E2 (IntAct/BioGRID) [PMID 27173435]; FAM110A (IntAct/BioGRID) [PMID 27173435]; FAM110B (IntAct/BioGRID) [PMID 27173435]; FAM234A (BioGRID) [PMID 33961781]; FAM53C (IntAct/BioGRID) [PMID 27173435]; GAB2 (IntAct/BioGRID) [PMID 27173435]; GIGYF1 (IntAct/BioGRID) [PMID 27173435]; GIGYF2 (IntAct/BioGRID) [PMID 27173435]; HDAC4 (IntAct/BioGRID) [PMID 27173435]; HDAC7 (IntAct/BioGRID) [PMID 27173435]; HLA-DPA1 (BioGRID) [PMID 26186194, 33961781]; ICAM2 (BioGRID) [PMID 26186194, 33961781]; IFNA21 (IntAct/BioGRID) [PMID 28514442, 33961781]; IL13RA2 (IntAct/BioGRID) [PMID 28514442, 33961781]; IL27RA (BioGRID) [PMID 33961781]; INPP5E (IntAct/BioGRID) [PMID 27173435]; KCTD3 (IntAct/BioGRID) [PMID 27173435]; KIF13B (IntAct/BioGRID) [PMID 27173435]; KIF1B (IntAct/BioGRID) [PMID 27173435]; KIF1C (IntAct/BioGRID) [PMID 27173435].
LRFN1 interacts with KLRC1 (BioGRID) [PMID 33961781]; KLRG2 (BioGRID) [PMID 33961781]; KSR1 (IntAct/BioGRID) [PMID 27173435]; LARP1 (IntAct/BioGRID) [PMID 27173435]; LIMA1 (IntAct/BioGRID) [PMID 27173435]; LPIN3 (IntAct/BioGRID) [PMID 27173435]; LRFN4 (IntAct/BioGRID) [PMID 28514442]; LRRN4CL (BioGRID) [PMID 33961781]; MAGI1 (IntAct/BioGRID) [PMID 27173435]; MAP3K21 (IntAct/BioGRID) [PMID 27173435]; MAPKAP1 (IntAct/BioGRID) [PMID 27173435]; MAST3 (IntAct/BioGRID) [PMID 27173435]; MELK (IntAct/BioGRID) [PMID 27173435]; MICA (BioGRID) [PMID 33961781]; NADK (IntAct/BioGRID) [PMID 27173435]; NAV1 (IntAct/BioGRID) [PMID 27173435]; NF1 (IntAct/BioGRID) [PMID 27173435]; OSBPL6 (IntAct/BioGRID) [PMID 27173435]; PANK2 (IntAct/BioGRID) [PMID 27173435]; PCDHA9 (BioGRID) [PMID 33961781]; PCDHGA4 (BioGRID) [PMID 33961781]; PCDHGB1 (IntAct/BioGRID) [PMID 28514442, 33961781]; PHLDB2 (IntAct/BioGRID) [PMID 27173435]; PLEKHA5 (IntAct/BioGRID) [PMID 27173435]; PLEKHA7 (IntAct/BioGRID) [PMID 27173435].
LRFN1 interacts with PPM1H (IntAct/BioGRID) [PMID 27173435]; PRMT2 (IntAct/BioGRID) [PMID 26186194, 28514442, 33961781]; PTPN13 (IntAct/BioGRID) [PMID 27173435]; PTPN14 (IntAct/BioGRID) [PMID 27173435]; RAB11FIP2 (IntAct/BioGRID) [PMID 27173435]; RALGPS2 (IntAct/BioGRID) [PMID 27173435]; RASAL2 (IntAct/BioGRID) [PMID 27173435]; RCN1 (BioGRID) [PMID 26186194]; REEP3 (IntAct/BioGRID) [PMID 27173435]; RGS2 (IntAct/BioGRID) [PMID 16169070, 21900206]; RPTOR (IntAct/BioGRID) [PMID 27173435]; RTKN (IntAct/BioGRID) [PMID 27173435]; SAA1 (BioGRID) [PMID 33961781]; SCN3B (IntAct/BioGRID) [PMID 28514442, 33961781]; SDF4 (BioGRID) [PMID 26186194]; SFTPC (BioGRID) [PMID 33961781]; SGCA (BioGRID) [PMID 33961781]; SH3BP4 (IntAct/BioGRID) [PMID 27173435]; SH3PXD2A (IntAct/BioGRID) [PMID 27173435]; SH3RF3 (IntAct/BioGRID) [PMID 27173435]; SIGLECL1 (BioGRID) [PMID 33961781]; SIPA1L1 (IntAct/BioGRID) [PMID 27173435]; SLAMF8 (BioGRID) [PMID 33961781]; SLC39A5 (IntAct/BioGRID) [PMID 28514442, 33961781]; SLC3A2 (BioGRID) [PMID 33961781].
LRFN1 interacts with SNX27 (BioGRID) [PMID 34315543]; SPACA1 (IntAct/BioGRID) [PMID 26186194, 28514442, 33961781]; SPX (BioGRID) [PMID 33961781]; SRGAP2 (IntAct/BioGRID) [PMID 27173435]; SRSF12 (IntAct/BioGRID) [PMID 27173435]; STARD13 (IntAct/BioGRID) [PMID 27173435]; SYDE1 (IntAct/BioGRID) [PMID 27173435]; TANC2 (IntAct/BioGRID) [PMID 27173435]; TBC1D25 (IntAct/BioGRID) [PMID 27173435]; TESK2 (IntAct/BioGRID) [PMID 27173435]; TIAM1 (IntAct/BioGRID) [PMID 27173435]; TMEM106A (BioGRID) [PMID 33961781]; TMEM30B (IntAct/BioGRID) [PMID 28514442, 33961781]; TMEM59 (BioGRID) [PMID 33961781]; TMX1 (IntAct/BioGRID) [PMID 28514442, 33961781]; TNFSF18 (BioGRID) [PMID 33961781]; TNFSF8 (BioGRID) [PMID 33961781]; TOP3B (BioGRID) [PMID 35748872]; USP21 (IntAct/BioGRID) [PMID 27173435]; VAMP5 (BioGRID) [PMID 33961781]; VSIG4 (BioGRID) [PMID 33961781]; YWHAB (IntAct) [PMID 17353931, 28514442]; YWHAG (IntAct) [PMID 17353931]; ZBTB21 (IntAct/BioGRID) [PMID 27173435]; ZNF638 (IntAct/BioGRID) [PMID 27173435].